# cataract 44

Organism: Rattus norvegicus
Source: Alliance of Genome Resources disease annotations
Evidence codes: IEA electronic annotation

A cataract that has material basis in homozygous mutation in the LSS gene on chromosome 21q22.

Associated genes (1):
- Lss (lanosterol synthase): implicated via orthology, IEA based on LSS (Hsa)

Identifier: DOID:0110267
Synonyms: congenital cataract-44; CTRCT44; total early-onset cataract
Parent terms: is a autosomal recessive disease; is a cataract
